# cellular response to thyrotropin-releasing hormone (GO:1905229)

Organism: Rattus norvegicus
Source: miEAA, GO Annotations indirect mature

microRNAs (1):
rno-miR-30c-1-3p
